GO term: mismatch repair
Species: Rattus norvegicus
Database: Gene Ontology annotations
Description: A system for the correction of errors in which an incorrect base, which cannot form hydrogen bonds with the corresponding base in the parent strand, is incorporated into the daughter strand. The mismatch repair system promotes genomic fidelity by repairing base-base mismatches, insertion-deletion loops and heterologies generated during DNA replication and recombination.
Identifier: GO:0006298
Synonyms: MMR
Parent terms: is a DNA repair
Child terms with annotated genes: meiotic mismatch repair (2); mismatch repair involved in maintenance of fidelity involved in DNA-dependent DNA replication (2)
Aspect: biological process
Evidence codes: IBA biological aspect of ancestor; IEA electronic annotation; IMP mutant phenotype; ISO sequence orthology; ISS sequence or structural similarity

Genes annotated directly (20):
- Mutyh (mutY DNA glycosylase): involved in, IBA
- Rnaseh2a (ribonuclease H2, subunit A): acts upstream of or within, ISO | involved in, IEA
- Pms2 (PMS1 homolog 2, mismatch repair system component): acts upstream of or within, ISO | involved in, IEA; IBA; ISO
- Xpc (XPC complex subunit, DNA damage recognition and repair factor): involved in, IBA
- Msh3 (mutS homolog 3): acts upstream of or within, ISO | involved in, IEA; ISO
- Msh6 (mutS homolog 6): acts upstream of or within, ISO | involved in, IMP PMID:18417481; IEA; ISO
- Rpa3l1 (replication protein A3 like 1): involved in, IBA
- Pcna (proliferating cell nuclear antigen): involved in, IBA; IEA; ISO
- Setd2 (SET domain containing 2, histone lysine methyltransferase): involved in, IEA; ISO
- Rpa1 (replication protein A1): involved in, ISO
- Rpa3 (replication protein A3): involved in, IBA; ISO
- Wrn (WRN RecQ like helicase): involved in, ISO
- Exo1 (exonuclease 1): involved in, IBA; IEA; ISO
- Msh5 (mutS homolog 5): involved in, IEA
- Mlh3 (mutL homolog 3): acts upstream of or within, ISO | involved in, IEA; IBA
- Mlh1 (mutL homolog 1): acts upstream of or within, ISO | involved in, IEA; IBA
- Msh4 (mutS homolog 4): involved in, IEA
- Rpa2 (replication protein A2): involved in, ISS; ISO
- Pms1 (PMS1 homolog 1, mismatch repair system component): involved in, IEA; IBA
- Msh2 (mutS homolog 2): acts upstream of or within, ISO | involved in, IEA; IBA; ISO

Further genes annotated to more specific terms (1):
Mcm9
